# Measles (part 1 of 2)

Organism: Homo sapiens
Source: miEAA, KEGG mature

microRNAs (1701):
hsa-miR-6501-5p, hsa-miR-1252-5p, hsa-miR-548an, hsa-miR-653-3p, hsa-miR-5186, hsa-miR-4768-3p, hsa-miR-153-3p, hsa-miR-378f, hsa-miR-892c-5p, hsa-miR-491-3p, hsa-miR-1180-5p, hsa-miR-513c-3p, hsa-miR-5571-5p, hsa-miR-133a-3p, hsa-miR-5692b, hsa-miR-1257, hsa-miR-559, hsa-miR-6837-5p, hsa-miR-3127-3p, hsa-miR-4328, hsa-miR-6827-5p, hsa-miR-7156-5p, hsa-miR-6787-3p, hsa-miR-23c, hsa-miR-4317,
hsa-miR-4770, hsa-miR-548bb-5p, hsa-miR-518e-5p, hsa-miR-625-3p, hsa-miR-7157-5p, hsa-miR-515-3p, hsa-miR-1193, hsa-miR-5702, hsa-miR-4676-3p, hsa-miR-22-3p, hsa-miR-1250-3p, hsa-miR-610, hsa-let-7a-5p, hsa-miR-3924, hsa-miR-4684-5p, hsa-miR-6887-3p, hsa-miR-6851-5p, hsa-miR-378d, hsa-miR-6861-5p, hsa-miR-653-5p, hsa-miR-548ah-5p, hsa-miR-4722-3p, hsa-miR-580-3p, hsa-miR-6810-3p, hsa-miR-6837-3p,
hsa-miR-5681a, hsa-miR-184, hsa-miR-4733-3p, hsa-miR-6505-5p, hsa-miR-30c-5p, hsa-miR-4767, hsa-miR-5000-5p, hsa-miR-4319, hsa-miR-4720-3p, hsa-miR-656-3p, hsa-miR-6895-3p, hsa-miR-1237-5p, hsa-miR-6877-3p, hsa-miR-222-3p, hsa-miR-511-5p, hsa-miR-495-5p, hsa-miR-3941, hsa-miR-3910, hsa-miR-337-3p, hsa-miR-4762-5p, hsa-miR-4433b-3p, hsa-miR-5681b, hsa-miR-3170, hsa-miR-6848-3p, hsa-miR-6798-5p,
hsa-miR-6788-3p, hsa-miR-2114-3p, hsa-miR-490-5p, hsa-miR-6802-3p, hsa-miR-4306, hsa-miR-6822-5p, hsa-let-7d-5p, hsa-miR-1265, hsa-miR-378i, hsa-miR-890, hsa-miR-30c-1-3p, hsa-miR-26b-5p, hsa-miR-208a-3p, hsa-miR-5010-3p, hsa-miR-7154-5p, hsa-miR-190a-5p, hsa-miR-1185-2-3p, hsa-miR-4530, hsa-miR-4425, hsa-miR-9-5p, hsa-miR-6734-3p, hsa-miR-3940-5p, hsa-miR-126-3p, hsa-miR-181b-2-3p, hsa-miR-6792-5p,
hsa-miR-4309, hsa-miR-296-5p, hsa-miR-200b-3p, hsa-miR-548x-5p, hsa-miR-518e-3p, hsa-miR-5589-5p, hsa-miR-6824-5p, hsa-miR-548au-3p, hsa-miR-7152-5p, hsa-miR-525-5p, hsa-miR-4311, hsa-miR-548w, hsa-miR-15b-3p, hsa-miR-548h-5p, hsa-miR-101-3p, hsa-miR-744-5p, hsa-miR-615-3p, hsa-miR-124-3p, hsa-miR-513b-3p, hsa-miR-4308, hsa-miR-495-3p, hsa-miR-3162-5p, hsa-miR-4424, hsa-miR-4477a, hsa-miR-4801,
hsa-miR-3124-3p, hsa-miR-941, hsa-miR-3120-5p, hsa-miR-20a-5p, hsa-miR-4255, hsa-miR-4716-5p, hsa-miR-7113-5p, hsa-miR-23a-3p, hsa-miR-5195-5p, hsa-miR-548as-5p, hsa-miR-500b-3p, hsa-miR-5586-5p, hsa-miR-302d-5p, hsa-miR-6801-3p, hsa-miR-6841-3p, hsa-miR-548am-5p, hsa-miR-1297, hsa-miR-106a-3p, hsa-miR-3199, hsa-miR-138-2-3p, hsa-miR-940, hsa-miR-202-3p, hsa-miR-6883-3p, hsa-miR-4657, hsa-miR-33b-3p,
hsa-miR-6742-3p, hsa-miR-8071, hsa-miR-4516, hsa-miR-4666b, hsa-miR-382-3p, hsa-miR-6843-3p, hsa-miR-513a-5p, hsa-miR-4739, hsa-miR-3120-3p, hsa-miR-638, hsa-miR-548ad-5p, hsa-miR-4302, hsa-miR-3648, hsa-miR-1343-5p, hsa-miR-3606-3p, hsa-miR-212-5p, hsa-miR-302c-3p, hsa-miR-374a-3p, hsa-miR-3180-5p, hsa-miR-371a-5p, hsa-miR-4455, hsa-miR-4795-5p, hsa-miR-6728-3p, hsa-miR-6778-5p, hsa-miR-548v,
hsa-miR-548p, hsa-miR-933, hsa-miR-548a-5p, hsa-miR-548ba, hsa-miR-296-3p, hsa-miR-1294, hsa-miR-10a-3p, hsa-miR-3191-5p, hsa-miR-33a-3p, hsa-miR-3609, hsa-miR-6814-5p, hsa-miR-548j-3p, hsa-miR-1245b-3p, hsa-miR-378e, hsa-miR-558, hsa-let-7g-3p, hsa-miR-6741-3p, hsa-miR-501-3p, hsa-miR-6744-3p, hsa-miR-6744-5p, hsa-miR-122b-3p, hsa-miR-6751-3p, hsa-miR-1205, hsa-miR-6782-3p, hsa-miR-302b-5p,
hsa-miR-6088, hsa-miR-504-3p, hsa-miR-518c-5p, hsa-miR-519c-3p, hsa-miR-1913, hsa-miR-320a-3p, hsa-miR-6755-5p, hsa-miR-99a-5p, hsa-miR-4252, hsa-miR-3671, hsa-miR-3664-5p, hsa-miR-4503, hsa-miR-618, hsa-miR-7-5p, hsa-miR-873-3p, hsa-miR-628-5p, hsa-miR-1276, hsa-miR-548k, hsa-miR-7849-3p, hsa-miR-3159, hsa-miR-6894-5p, hsa-miR-665, hsa-miR-302e, hsa-miR-224-5p, hsa-miR-6780a-5p,
hsa-miR-548bb-3p, hsa-miR-4295, hsa-miR-4478, hsa-miR-129-1-3p, hsa-miR-450a-1-3p, hsa-miR-875-5p, hsa-miR-1253, hsa-miR-6780b-3p, hsa-miR-4693-3p, hsa-miR-145-5p, hsa-miR-4690-3p, hsa-miR-4804-3p, hsa-miR-541-5p, hsa-miR-4780, hsa-miR-3678-3p, hsa-miR-466, hsa-miR-4291, hsa-miR-4474-5p, hsa-miR-7853-5p, hsa-miR-548ae-3p, hsa-miR-1304-5p, hsa-miR-556-3p, hsa-miR-183-5p, hsa-miR-599, hsa-miR-31-3p,
hsa-miR-4796-3p, hsa-miR-4277, hsa-miR-6720-5p, hsa-miR-373-5p, hsa-miR-365b-3p, hsa-miR-338-5p, hsa-miR-4769-3p, hsa-miR-3973, hsa-miR-3914, hsa-miR-3605-5p, hsa-miR-195-3p, hsa-miR-3680-3p, hsa-miR-8084, hsa-miR-3663-3p, hsa-miR-6720-3p, hsa-miR-4803, hsa-miR-6867-5p, hsa-miR-4524b-5p, hsa-miR-199b-5p, hsa-miR-30a-5p, hsa-miR-520g-5p, hsa-miR-5693, hsa-miR-612, hsa-miR-6074, hsa-miR-219b-5p,
hsa-miR-6076, hsa-miR-6840-3p, hsa-miR-3679-3p, hsa-miR-1288-5p, hsa-miR-4748, hsa-miR-6866-3p, hsa-miR-451b, hsa-miR-302d-3p, hsa-miR-6875-5p, hsa-miR-6770-3p, hsa-miR-135a-5p, hsa-miR-324-5p, hsa-miR-1266-3p, hsa-miR-1197, hsa-miR-6816-3p, hsa-miR-5587-5p, hsa-miR-6499-3p, hsa-miR-520d-5p, hsa-miR-3163, hsa-miR-6129, hsa-miR-3151-5p, hsa-miR-8060, hsa-miR-362-5p, hsa-miR-490-3p, hsa-miR-6839-5p,
hsa-miR-382-5p, hsa-miR-326, hsa-miR-15b-5p, hsa-miR-3135a, hsa-miR-520e-3p, hsa-miR-561-5p, hsa-miR-5685, hsa-miR-5590-3p, hsa-miR-6873-3p, hsa-miR-6779-3p, hsa-miR-221-5p, hsa-miR-520d-3p, hsa-miR-6792-3p, hsa-miR-4257, hsa-miR-302a-3p, hsa-miR-34b-5p, hsa-miR-449b-3p, hsa-miR-30b-3p, hsa-miR-6875-3p, hsa-miR-651-3p, hsa-miR-573, hsa-miR-5582-3p, hsa-miR-5088-5p, hsa-miR-1233-5p, hsa-miR-637,
hsa-miR-3157-5p, hsa-miR-4536-5p, hsa-miR-144-3p, hsa-miR-8080, hsa-miR-4709-5p, hsa-miR-580-5p, hsa-miR-320b, hsa-miR-3940-3p, hsa-miR-3614-3p, hsa-miR-19b-1-5p, hsa-miR-2116-3p, hsa-miR-8066, hsa-miR-4784, hsa-miR-4726-5p, hsa-miR-7152-3p, hsa-miR-6856-5p, hsa-miR-3148, hsa-miR-6132, hsa-miR-586, hsa-miR-139-5p, hsa-miR-20b-5p, hsa-miR-375-3p, hsa-miR-6797-5p, hsa-miR-6773-5p, hsa-miR-181c-5p,
hsa-miR-7158-5p, hsa-miR-891b, hsa-miR-708-5p, hsa-miR-4275, hsa-miR-4280, hsa-miR-4678, hsa-miR-627-5p, hsa-miR-4522, hsa-miR-524-5p, hsa-miR-6777-3p, hsa-miR-644a, hsa-miR-5008-5p, hsa-miR-215-5p, hsa-miR-433-3p, hsa-miR-223-5p, hsa-miR-654-3p, hsa-miR-449a, hsa-miR-6872-3p, hsa-miR-4423-3p, hsa-miR-151a-5p, hsa-miR-3200-5p, hsa-miR-203b-3p, hsa-miR-523-5p, hsa-miR-106a-5p, hsa-miR-6815-5p,
hsa-miR-8085, hsa-miR-6818-3p, hsa-miR-194-5p, hsa-miR-3714, hsa-miR-5011-3p, hsa-miR-622, hsa-miR-1271-5p, hsa-miR-491-5p, hsa-miR-301a-3p, hsa-miR-216b-3p, hsa-miR-1185-5p, hsa-miR-920, hsa-miR-6893-3p, hsa-miR-146b-3p, hsa-miR-6073, hsa-miR-3065-3p, hsa-miR-548g-3p, hsa-miR-6762-3p, hsa-miR-664a-5p, hsa-miR-17-5p, hsa-miR-6884-5p, hsa-miR-876-3p, hsa-miR-5697, hsa-miR-2054, hsa-miR-760,
hsa-miR-576-3p, hsa-miR-185-5p, hsa-miR-4638-5p, hsa-miR-6747-5p, hsa-miR-6811-5p, hsa-miR-6791-5p, hsa-miR-7973, hsa-miR-6756-3p, hsa-miR-877-3p, hsa-miR-7515, hsa-miR-4715-5p, hsa-miR-129-2-3p, hsa-miR-409-5p, hsa-miR-6081, hsa-miR-6732-3p, hsa-miR-6808-5p, hsa-miR-3145-5p, hsa-miR-6888-5p, hsa-miR-346, hsa-miR-555, hsa-miR-6131, hsa-miR-642b-5p, hsa-miR-7976, hsa-miR-877-5p, hsa-miR-625-5p,
hsa-miR-374a-5p, hsa-miR-431-5p, hsa-miR-887-5p, hsa-miR-3065-5p, hsa-miR-125b-1-3p, hsa-miR-423-3p, hsa-miR-5684, hsa-miR-3123, hsa-miR-6506-5p, hsa-miR-3922-5p, hsa-miR-6848-5p, hsa-miR-3174, hsa-miR-3194-3p, hsa-miR-4797-5p, hsa-miR-122b-5p, hsa-miR-4781-3p, hsa-miR-216b-5p, hsa-miR-1909-5p, hsa-miR-548az-5p, hsa-miR-1248, hsa-miR-4742-3p, hsa-miR-150-3p, hsa-miR-7162-5p, hsa-miR-10a-5p, hsa-miR-4710,
hsa-miR-4303, hsa-miR-583, hsa-miR-543, hsa-miR-6811-3p, hsa-miR-6823-3p, hsa-miR-4507, hsa-miR-4262, hsa-miR-4521, hsa-miR-2861, hsa-miR-4636, hsa-miR-548ae-5p, hsa-miR-6860, hsa-miR-378a-5p, hsa-miR-548aj-3p, hsa-miR-198, hsa-miR-548x-3p, hsa-miR-6865-3p, hsa-miR-500a-5p, hsa-miR-1260b, hsa-miR-6855-5p, hsa-miR-4697-3p, hsa-miR-6769b-3p, hsa-miR-6802-5p, hsa-miR-3616-5p, hsa-miR-345-3p,
hsa-miR-7843-5p, hsa-miR-28-3p, hsa-miR-4428, hsa-miR-1273h-3p, hsa-miR-6807-5p, hsa-miR-514b-5p, hsa-miR-6828-5p, hsa-miR-33b-5p, hsa-miR-3688-5p, hsa-miR-323b-3p, hsa-miR-7854-3p, hsa-miR-4269, hsa-miR-3162-3p, hsa-miR-3922-3p, hsa-miR-1236-3p, hsa-miR-6882-5p, hsa-miR-6778-3p, hsa-miR-4492, hsa-miR-548c-5p, hsa-miR-496, hsa-miR-6866-5p, hsa-miR-6730-5p, hsa-miR-4725-3p, hsa-miR-7151-3p, hsa-miR-3198,
hsa-miR-3130-5p, hsa-miR-7704, hsa-miR-7703, hsa-miR-340-3p, hsa-miR-1304-3p, hsa-miR-4667-5p, hsa-miR-607, hsa-miR-662, hsa-miR-361-5p, hsa-miR-147a, hsa-miR-660-3p, hsa-miR-6888-3p, hsa-miR-4743-3p, hsa-miR-23b-3p, hsa-miR-378a-3p, hsa-miR-339-5p, hsa-miR-4725-5p, hsa-miR-381-5p, hsa-miR-3613-3p, hsa-miR-3154, hsa-miR-3161, hsa-miR-542-3p, hsa-miR-630, hsa-miR-939-3p, hsa-miR-1470,
hsa-miR-500b-5p, hsa-miR-6130, hsa-miR-3155a, hsa-miR-412-3p, hsa-miR-4640-5p, hsa-miR-512-5p, hsa-miR-4282, hsa-miR-564, hsa-miR-181d-5p, hsa-miR-5591-5p, hsa-miR-219a-2-3p, hsa-miR-3074-5p, hsa-miR-212-3p, hsa-miR-7852-3p, hsa-miR-134-5p, hsa-miR-4756-3p, hsa-miR-1827, hsa-miR-526b-5p, hsa-miR-3187-5p, hsa-miR-8057, hsa-miR-518f-5p, hsa-miR-888-5p, hsa-miR-4472, hsa-miR-3670, hsa-miR-27a-5p,
hsa-miR-192-3p, hsa-miR-130b-5p, hsa-miR-6072, hsa-miR-8059, hsa-miR-8081, hsa-miR-6822-3p, hsa-miR-6849-3p, hsa-miR-539-5p, hsa-miR-4300, hsa-miR-3682-5p, hsa-miR-487a-3p, hsa-miR-6864-3p, hsa-miR-4441, hsa-miR-219b-3p, hsa-miR-6878-3p, hsa-miR-5698, hsa-miR-6869-5p, hsa-miR-596, hsa-miR-548y, hsa-miR-505-5p, hsa-miR-4782-5p, hsa-miR-1181, hsa-miR-605-5p, hsa-miR-4430, hsa-miR-518a-5p,
hsa-miR-3622b-5p, hsa-miR-137-3p, hsa-miR-6134, hsa-miR-6080, hsa-miR-7856-5p, hsa-miR-4697-5p, hsa-miR-4489, hsa-miR-6765-3p, hsa-miR-6809-3p, hsa-miR-1914-3p, hsa-miR-520b-3p, hsa-miR-370-3p, hsa-miR-8088, hsa-miR-922, hsa-miR-1972, hsa-miR-6733-5p, hsa-miR-4327, hsa-miR-552-5p, hsa-miR-6515-3p, hsa-miR-30d-3p, hsa-miR-2278, hsa-miR-144-5p, hsa-miR-4426, hsa-miR-365a-5p, hsa-miR-944,
hsa-miR-3619-3p, hsa-miR-7-1-3p, hsa-miR-4742-5p, hsa-miR-942-5p, hsa-miR-146b-5p, hsa-miR-501-5p, hsa-miR-8052, hsa-miR-6738-5p, hsa-miR-6803-5p, hsa-miR-563, hsa-miR-4467, hsa-miR-376c-5p, hsa-miR-301a-5p, hsa-miR-608, hsa-miR-380-3p, hsa-miR-3173-3p, hsa-miR-4670-3p, hsa-miR-5682, hsa-miR-6818-5p, hsa-miR-670-3p, hsa-miR-3611, hsa-miR-3689b-3p, hsa-miR-6734-5p, hsa-miR-8083, hsa-miR-4731-5p,
hsa-miR-512-3p, hsa-miR-6834-5p, hsa-miR-621, hsa-miR-4694-5p, hsa-miR-544b, hsa-miR-6781-3p, hsa-miR-3184-5p, hsa-miR-149-3p, hsa-miR-20b-3p, hsa-miR-588, hsa-miR-4713-5p, hsa-let-7f-1-3p, hsa-miR-197-3p, hsa-miR-1237-3p, hsa-miR-6826-3p, hsa-miR-3678-5p, hsa-miR-548as-3p, hsa-miR-1251-3p, hsa-miR-629-3p, hsa-miR-4434, hsa-miR-3135b, hsa-miR-6830-3p, hsa-miR-3134, hsa-miR-557, hsa-miR-6090,
hsa-miR-193b-5p, hsa-miR-5696, hsa-miR-532-3p, hsa-miR-6513-5p, hsa-miR-369-3p, hsa-miR-4691-3p, hsa-miR-7107-5p, hsa-miR-302b-3p, hsa-miR-4749-3p, hsa-miR-4643, hsa-miR-3912-5p, hsa-miR-363-3p, hsa-miR-193b-3p, hsa-miR-107, hsa-miR-545-3p, hsa-miR-3667-5p, hsa-miR-3685, hsa-miR-519e-3p, hsa-miR-7851-3p, hsa-miR-450a-5p, hsa-miR-516a-3p, hsa-miR-494-3p, hsa-miR-603, hsa-miR-4325, hsa-miR-4786-5p,
hsa-miR-4260, hsa-miR-4517, hsa-miR-4326, hsa-miR-708-3p, hsa-miR-577, hsa-miR-4471, hsa-miR-3150a-3p, hsa-miR-486-5p, hsa-miR-6800-5p, hsa-miR-3139, hsa-miR-1251-5p, hsa-miR-23a-5p, hsa-miR-4789-5p, hsa-miR-6858-3p, hsa-miR-21-3p, hsa-miR-6729-5p, hsa-miR-548b-5p, hsa-miR-95-3p, hsa-miR-802, hsa-miR-340-5p, hsa-miR-3613-5p, hsa-miR-619-5p, hsa-miR-3189-5p, hsa-miR-4701-5p, hsa-miR-767-5p,
hsa-miR-5000-3p, hsa-miR-15a-3p, hsa-miR-587, hsa-miR-4653-5p, hsa-miR-302a-5p, hsa-miR-1321, hsa-miR-5195-3p, hsa-miR-4708-5p, hsa-miR-4673, hsa-miR-762, hsa-miR-192-5p, hsa-miR-4793-5p, hsa-miR-6750-5p, hsa-miR-6747-3p, hsa-miR-1228-3p, hsa-miR-7162-3p, hsa-miR-199b-3p, hsa-miR-6819-5p, hsa-miR-182-3p, hsa-miR-8068, hsa-miR-6817-3p, hsa-miR-365a-3p, hsa-miR-660-5p, hsa-miR-376b-3p, hsa-miR-6871-5p,
hsa-miR-323a-5p, hsa-miR-367-5p, hsa-miR-223-3p, hsa-miR-548am-3p, hsa-miR-664b-3p, hsa-miR-4439, hsa-miR-1296-3p, hsa-miR-6766-5p, hsa-miR-3614-5p, hsa-miR-4496, hsa-miR-6752-5p, hsa-miR-18b-5p, hsa-miR-4731-3p, hsa-miR-3150b-3p, hsa-miR-4723-3p, hsa-miR-4448, hsa-miR-6735-3p, hsa-miR-449b-5p, hsa-miR-4772-5p, hsa-miR-1185-1-3p, hsa-miR-4450, hsa-miR-4691-5p, hsa-miR-6824-3p, hsa-miR-3688-3p, hsa-miR-548aj-5p,
hsa-miR-6795-3p, hsa-miR-143-3p, hsa-miR-133b, hsa-miR-939-5p, hsa-miR-1255b-5p, hsa-miR-5586-3p, hsa-miR-3121-5p, hsa-miR-1468-3p, hsa-let-7f-2-3p, hsa-miR-6742-5p, hsa-miR-518d-5p, hsa-miR-3179, hsa-miR-203a-3p, hsa-miR-4510, hsa-miR-2682-3p, hsa-miR-4649-3p, hsa-miR-590-3p, hsa-miR-6748-3p, hsa-miR-211-3p, hsa-miR-6746-5p, hsa-miR-429, hsa-miR-6739-3p, hsa-miR-8077, hsa-miR-658, hsa-miR-520a-5p,
hsa-miR-6756-5p, hsa-miR-6852-5p, hsa-miR-1914-5p, hsa-miR-548j-5p, hsa-let-7b-5p, hsa-miR-329-5p, hsa-miR-195-5p, hsa-miR-4714-3p, hsa-miR-4685-5p, hsa-let-7a-3p, hsa-miR-5739, hsa-miR-5591-3p, hsa-miR-483-3p, hsa-miR-520h, hsa-miR-6890-3p, hsa-miR-1183, hsa-miR-5706, hsa-miR-4736, hsa-miR-383-3p, hsa-miR-4761-5p, hsa-miR-1299, hsa-miR-548b-3p, hsa-miR-520c-5p, hsa-miR-7113-3p, hsa-miR-4707-3p,
hsa-miR-6086, hsa-miR-4290, hsa-miR-32-5p, hsa-miR-937-5p, hsa-miR-1298-5p, hsa-miR-1182, hsa-miR-1277-5p, hsa-miR-4680-5p, hsa-miR-3691-5p, hsa-miR-370-5p, hsa-miR-32-3p, hsa-miR-3915, hsa-miR-1234-3p, hsa-miR-6883-5p, hsa-miR-7154-3p, hsa-miR-548f-5p, hsa-miR-4433a-3p, hsa-miR-6789-3p, hsa-miR-302c-5p, hsa-miR-887-3p, hsa-miR-6830-5p, hsa-miR-4645-5p, hsa-miR-711, hsa-miR-6890-5p, hsa-miR-6768-5p,
hsa-miR-6793-3p, hsa-miR-1200, hsa-miR-4446-3p, hsa-miR-26a-1-3p, hsa-miR-506-5p, hsa-miR-2467-3p, hsa-miR-652-3p, hsa-miR-513c-5p, hsa-miR-7706, hsa-miR-1264, hsa-miR-3972, hsa-miR-4777-5p, hsa-miR-450b-3p, hsa-miR-4650-5p, hsa-miR-450b-5p, hsa-miR-197-5p, hsa-miR-766-3p, hsa-miR-222-5p, hsa-miR-5088-3p, hsa-miR-3926, hsa-miR-6825-5p, hsa-miR-504-5p, hsa-miR-1273h-5p, hsa-miR-676-5p, hsa-miR-527
